Set: PHKG2
Species: Homo sapiens
Database: Harmonizome dataset KEA Substrates of Kinases
Description: phosphorylase kinase, gamma 2 (testis). Phosphorylase kinase is a polymer of 16 subunits, four each of alpha, beta, gamma and delta. The alpha subunit includes the skeletal muscle and hepatic isoforms, encoded by two different genes. The beta subunit is the same in both the muscle and hepatic isoforms, and encoded by one gene. The gamma subunit also includes the skeletal muscle and hepatic isoforms, and the hepatic isoform is encoded by this gene. The delta subunit is a calmodulin and can be encoded by three different genes. The gamma subunits contain the active site of the enzyme, whereas the alpha and beta subunits have regulatory functions controlled by phosphorylation. The delta subunit mediates the dependence of the enzyme on calcium concentration. Mutations in this gene cause glycogen storage disease type 9C, also known as autosomal liver glycogenosis. Alternatively spliced transcript variants encoding different isoforms have been identified in this gene.[provided by RefSeq, Feb 2010] (NCBI Entrez Gene Database, 5261)
Link: http://www.ncbi.nlm.nih.gov/gene/5261
Set type: kinase
Association: substrate-kinase associations from low-throughput or high-throughput phosphoproteomics data
Measurement: association by data aggregation

Genes (5):
PYGB, PHKA1, PHKG1, MAPT, PYGM
